# STH1

Organism: Saccharomyces cerevisiae
Source: YeastEnrichr library PPI Hubs BioGRID 2018
Set type: interaction partners of the named gene

Genes (77):
ARP7, ARP9, BUD27, CCR4, CMR1, CSE4, CYS4, DHH1, DMA2, DPB4, DSN1, ESA1, GCD11, GCN4, GIS2, HAP4, HHF1, HHF2, HHT1, HHT2, HOG1, HSP104, HSP26, HSP42, HTA2,
HTB1, HTB2, HTL1, IME1, IRR1, ISW1, LDB7, LEO1, MCD1, MED7, MOT1, MPT5, NHP6A, NHP6B, NPL6, NUP170, NUP53, PUF3, RFA1, RFX1, RIM15, RPA190, RPC82, RPO21, RPO31,
RSC1, RSC2, RSC3, RSC30, RSC4, RSC58, RSC6, RSC8, RSC9, RTT102, RVB1, RVB2, SBP1, SCC2, SFH1, SMC1, SMC3, SNF2, SPT10, SPT15, SPT21, SSB1, TAF14, TCM62, UBC9,
VPS1, YTA7
